renal glomerulus atrophy
Rattus norvegicus, Rat Genome Database, Mammalian Phenotype annotations

acquired diminution of the size of the capillary loops of the kidney associated with wasting as from death and reabsorption of cells, diminished cellular proliferation, decreased cellular volume, pressure, ischemia, malnutrition, reduced function or malfunction, or hormonal changes

Identifier: MP:0011363
Synonyms: atrophic glomeruli; shrunken glomeruli
Parent terms: is a kidney atrophy; is a abnormal renal glomerulus morphology

Genes whose perturbation gives this phenotype (1):
- Gla (galactosidase, alpha): PMID:29979634
